Organism: Homo sapiens
Source: Harmonizome dataset HMDB Metabolites of Enzymes
Set type: metabolite
Association: protein-metabolite associations by manual literature curation
Measurement: association by literature curation

Genes (34):
- APOA1 (apolipoprotein A1)
- APOA4 (apolipoprotein A4)
- APOA5 (apolipoprotein A5)
- APOB (apolipoprotein B)
- APOC3 (apolipoprotein C3)
- APOE (apolipoprotein E)
- CD36 (CD36 molecule (CD36 blood group))
- CEL (carboxyl ester lipase)
- CES1 (carboxylesterase 1)
- CETP (cholesteryl ester transfer protein)
- CPT1A (carnitine palmitoyltransferase 1A)
- CPT1B (carnitine palmitoyltransferase 1B)
- CPT2 (carnitine palmitoyltransferase 2)
- DGAT1 (diacylglycerol O-acyltransferase 1)
- DGAT2 (diacylglycerol O-acyltransferase 2)
- LIPA (lipase A, lysosomal acid type)
- LIPC (lipase C, hepatic type)
- LIPE (lipase E, hormone sensitive type)
- LIPF (lipase F, gastric type)
- LIPG (lipase G, endothelial type)
- LPL (lipoprotein lipase)
- MGLL (monoglyceride lipase)
- MOGAT1 (monoacylglycerol O-acyltransferase 1)
- MOGAT2 (monoacylglycerol O-acyltransferase 2)
- MOGAT3 (monoacylglycerol O-acyltransferase 3)
- MTTP (microsomal triglyceride transfer protein)
- P4HB (prolyl 4-hydroxylase subunit beta)
- PLB1 (phospholipase B1)
- PNLIP (pancreatic lipase)
- PNLIPRP1 (pancreatic lipase related protein 1)
- PNLIPRP2 (pancreatic lipase related protein 2 (gene/pseudogene))
- PNPLA3 (patatin like domain 3, 1-acylglycerol-3-phosphate O-acyltransferase)
- PNPLA4 (patatin like domain 4, phospholipase and triacylglycerol lipase)
- SLC27A1 (solute carrier family 27 member 1)

Set: TG(20:3(5Z,8Z,11Z)/20:3n6/22:6(4Z,7Z,10Z,13Z,16Z,19Z))
Link: http://www.hmdb.ca/metabolites/HMDB51209
